dipeptidyl-peptidase activity
Danio rerio, Gene Ontology annotations

Catalysis of the hydrolysis of N-terminal dipeptides from a polypeptide chain.

Identifier: GO:0008239
Parent terms: is a exopeptidase activity
Aspect: molecular function
Evidence codes: IBA biological aspect of ancestor; IEA electronic annotation; ISS sequence or structural similarity

Genes annotated directly (4):
- fap (fibroblast activation protein, alpha): enables, IEA
- dpp9 (dipeptidyl peptidase 9): enables, IEA; ISS; IBA
- apeh1 (acylaminoacyl-peptide hydrolase 1): enables, IEA
- dpp7 (dipeptidyl peptidase 7): enables, IEA
